Organism: Bos taurus
Source: Gene Ontology annotations
Aspect: biological process
Evidence codes: ISS sequence or structural similarity

Genes annotated directly (1):
- TIGAR (TP53 induced glycolysis regulatory phosphatase): involved in, ISS

GO term: positive regulation of hexokinase activity
Any process that activates or increases the frequency, rate or extent of hexokinase activity.
Identifier: GO:1903301
Synonyms: positive regulation of ATP-dependent hexokinase activity; positive regulation of ATP:D-hexose 6-phosphotransferase activity; positive regulation of glucose ATP phosphotransferase activity; positive regulation of hexokinase (phosphorylating); positive regulation of hexokinase type IV glucokinase activity; up regulation of ATP-dependent hexokinase activity
Parent terms: is a positive regulation of kinase activity
